Organism: Homo sapiens
Source: Enrichr library ARCHS4 TFs Coexp
Set type: genes whose expression correlates most with the named gene across public RNA-seq samples
Resource: http://amp.pharm.mssm.edu/archs4

Genes (299):
ABCD1, ABHD12, ABTB2, ACOD1, ACP2, ACP5, ADAMDEC1, ADAP2, ADGRE2, ADORA2A, ADPRH, AHRR, AIFM2, AMPD3, ARHGAP10, ARHGAP31, ATF3, ATF5, ATP13A3, BATF, BCL2A1, BCL3, C1QA, C1QC, C3AR1,
C5AR1, CAPG, CCL2, CCL3, CCL3L3, CCL7, CCL8, CCR1, CCR5, CCRL2, CD14, CD163, CD163L1, CD274, CD300C, CD4, CD40, CD68, CD80, CD83, CD84, CD86, CDKN1A, CEBPB, CH507-9B2.1,
CHMP4B, CHST11, CHST7, CLEC5A, CMKLR1, COL23A1, COXFA4L3, CREG1, CSF1R, CSTB, CTD-2192J16.22, CTSA, CTSB, CTSD, CTSH, CTSL, CTSZ, CXCL16, CXCL2, CXCL3, CXCL8, CYBA, CYP1B1, CYP27A1, CYP27B1,
DOT1L, DRAM1, DSE, DTX2, DUSP2, DUSP5, EBI3, EHD1, EHD4, EMILIN2, ENG, EPOP, ETV3L, FAM20C, FCAMR, FCER1G, FCER2, FCGR2B, FCGRT, FERMT3, FFAR3, FLVCR2, FNIP2, FOLR2, FPR3,
FTH1, FTL, FUCA1, GAA, GADD45B, GM2A, GPNMB, GPR132, GPR137B, GPR68, GPR84, GRAMD1A, GRINA, GRN, HCK, HEXB, HLA-DRB1, HLX, HMOX1, ICAM1, IER3, IFI30, IFIH1, IFNGR2, IL10,
IL10RA, IL15RA, IL1A, IL1B, IL1RN, IL21R, IL27, IL4I1, INSIG1, IRAK2, IRF4, IRF5, IRF7, KCNK13, KCNN4, KMO, LACC1, LACTB, LAMP1, LAP3, LAPTM5, LGALS9, LGMN, LHFPL2, LILRB1,
LILRB2, LILRB4, LILRB5, LPXN, MAFB, MAN2B1, MAP2K3, MAPKAPK2, MCOLN2, METRNL, MGAT1, MMP14, MMP19, MMP9, MOB3C, MS4A4A, MYO1E, MYO1G, MYO9B, NECTIN2, NEK6, NEURL3, NFKB1, NFKB2, NFKBIE,
NINJ1, NIPAL4, NPC2, NPL, NR1H3, OGFR, OLFML2B, OLR1, OSCAR, OSGIN1, P2RY6, PDE4A, PFKFB3, PI4K2A, PIK3AP1, PIK3R5, PILRA, PIM3, PLA2G7, PLAUR, PLD3, PLEK, PLEKHM2, PLEKHO1, PLEKHO2,
PML, PPARD, PPIF, PPP1R18, PRKCD, PSAP, PSTPIP2, PTGS2, PTPN1, RAB20, RAB35, RAB7B, RAPGEF1, RELB, RENBP, RFTN1, RGL1, RNASE1, RNF19B, RP1-47A17.1, RP11-12A2.1, RP11-443P15.2, RUNX3, SAMSN1, SBNO2,
SEMA6B, SEMA7A, SERPINB2, SGPP2, SIGLEC1, SIGLEC9, SIRPA, SLAMF1, SLAMF7, SLAMF8, SLC15A3, SLC16A3, SLC2A6, SLC31A2, SLC39A8, SLC43A2, SLC43A3, SLC49A3, SLC7A11, SNX8, SOCS1, SOCS3, SOD2, SPHK1, SPI1,
SPSB1, SQOR, SRC, SRXN1, STAB1, STX11, STX4, TCIRG1, TFEC, THBD, TICAM1, TLNRD1, TLR2, TM4SF19-DYNLT2B, TMEM150B, TMEM51, TNF, TNFAIP2, TNFAIP6, TNFAIP8, TNFRSF14, TNFRSF1B, TNFRSF8, TNFSF9, TNIP1,
TNIP3, TNS3, TOM1, TPRA1, TRAF3, TREM2, TRIP10, TRPM2, TRPV2, TSPAN33, TSPAN4, TYMP, TYROBP, UNC93B1, USP12, VAC14, VAV1, VMO1, VPS37C, VSIG4, WI2-1896O14.1, ZC3H12A, ZMYND15, ZNRF2

Gene set: MSC human tf ARCHS4 coexpression
